GO term: cellular response to diamide
Species: Sus scrofa
Database: Gene Ontology annotations
Description: Any process that results in a change in state or activity of a cell (in terms of movement, secretion, enzyme production, gene expression, etc.) as a result of a diamide (N,N,N',N'-tetramethyldiazene-1,2-dicarboxamide) stimulus.
Identifier: GO:0072738
Synonyms: cellular response to N,N,N',N'-tetramethyldiazene-1,2-dicarboxamide
Parent terms: is a response to diamide; is a cellular response to nitrogen compound
Aspect: biological process
Evidence codes: IEA electronic annotation

Genes annotated directly (2):
- DAXX (death domain associated protein): involved in, IEA
- HSF1 (heat shock transcription factor 1): involved in, IEA
